Organism: Drosophila melanogaster
Source: FlyEnrichr
Each entry lists genes linked to the term through PubMed papers that mention both.

Eb1, shot, Klp10A, Patronin (regulation of microtubule depolymerization (GO:0031114))
Marf, Pink1, ref(2)P, MCU, park (regulation of mitochondrial membrane potential (GO:0051881))
ewg, Pink1, Dref, Fpps, cnn, Opa1, Itpr (regulation of mitochondrion organization (GO:0010821))
p115, Grip84, Cdk1, Mps1, rod (regulation of mitotic cell cycle spindle assembly checkpoint (GO:0090266))
vtd, pim, BubR1, ens, Mps1, san (regulation of mitotic sister chromatid separation (GO:0010965))
Patronin, Cep135, asl, ana1, ncd, Klp10A (regulation of mitotic spindle elongation (GO:0032888))
up, Mondo, Rab2, 3772689, zip, stck, Rab11, wupA (regulation of muscle contraction (GO:0006937))
Myc, l(2)gl, Lis-1, neur, tmod, tll (regulation of neural precursor cell proliferation (GO:2000177))
N, Kdm5, Nap1, HDAC1, asf1, brm (regulation of nucleosome density (GO:0060303))
192347, Kdm4A, Iswi, shep, CTCF, AGO2, Chro, Nup98-96 (regulation of nucleus organization (GO:1903353))
NetA, NetB, Prp40, wde, Ilp1, CycG, Abd-B (regulation of oviposition (GO:0046662))
192347, Polr2A, Cdk9, brm, mod(mdg4), Pp1-87B (regulation of phosphorylation of RNA polymerase II C-terminal domain (GO:1901407))
piwi, cuff, CycJ, vvl, kni, Pc, wge, rhi (regulation of production of small RNA involved in gene silencing by RNA (GO:0070920))
toc, BubR1, Diap2, Dronc, Rpn10, Tnks, cmet (regulation of proteasome assembly (GO:0090364))
Wnt5, CenG1A, step, Tnks, Axn (regulation of protein ADP-ribosylation (GO:0010835))
aop, Obp69a, su(Hw), pnt, ey, wit (regulation of protein binding (GO:0043393))
CSN1a, Cul3, Nedd8, Cul1, Den1, eIF3e, br, sens (regulation of protein deneddylation (GO:0060625))
dpp, Thor, S6k, Akt, Pp1alpha-96A, Sara, mTor, flw (regulation of protein serine/threonine phosphatase activity (GO:0080163))
192347, Nha1, Mitf, Vha55, Nha2 (regulation of proton transport (GO:0010155))
chic, brat, Obp69a, pnt, Apc2, wit, aop (regulation of receptor biosynthetic process (GO:0010869))
DopEcR, Sgs3, Obp69a, Adgf-A, MCU (regulation of response to drug (GO:2001023))
mir-bft, 192347, Tps1, tsh, endos, tio, Treh (regulation of response to osmotic stress (GO:0047484))
G9a, trr, 32251, Arc1, Fmr1, 2mit, Atx2, mGluR (regulation of short-term neuronal synaptic plasticity (GO:0048172))
192347, chic, brat, Adgf-A, hh, Apc2, wit (regulation of signal transduction (GO:0009966))
Nha1, Ncc69, unc79, Nha2, unc80, salt, na, Calx (regulation of sodium ion transport (GO:0002028))
G9a, trr, Arc1, hpo, Strip, Hsc70-4, Esyt2, Acam (regulation of synaptic activity (GO:0060025))
192347, kay, pain, Dop1R1, qvr (regulation of synaptic transmission, cholinergic (GO:0032222))
Rala, Thor, foxo, twf, Syx1A, Vha100-1, CDase (regulation of synaptic vesicle exocytosis (GO:2000300))
CG5188, hpo, Strip, Srpk79D, futsch (regulation of terminal button organization (GO:2000331))
aop, Piezo, Rap1, cno, fkh (regulation of transport (GO:0051049))
AGO3, me31B, JIL-1, tral, pzg, 192347 (regulation of transposition (GO:0010528))
dpy, wg, hh, tnc, 44684, sinu, 249869 (regulation of tube diameter (GO:0035296))
Nha1, Wnk, Nha2, salt, fray, Ncc69 (renal sodium ion transport (GO:0003096))
Ilp5, tsh, Ncc69, Wnk, Tk, Capa, fray, tio (renal water homeostasis (GO:0003091))
Lrpprc2, sgg, Pink1, Wwox, park, Suv3, Rift, Aldox89A (respiratory electron transport chain (GO:0022904))
N, brk, Mad, gbb, Rac1, CTCF, zen, dpp (response to BMP (GO:0071772))
Kdm4B, ppk, pain, Eh, spz, p53 (response to UV (GO:0009411))
Ilp6, dnc, Tbh, Atg16, hang, Crz, TyrRII, TyrR (response to alcohol (GO:0097305))
Sirt4, PGRP-LE, PGRP-LC, Rel, CanA1, pho, imd, Spt5 (response to amino acid (GO:0043200))
mir-190, 192347, Tip60, Hph, CanA1, sima (response to anoxia (GO:0034059))

Collection: GO Biological Process GeneRIF
